Human adenovirus 6 unknown
Homo sapiens, Enrichr library Virus-Host PPI P-HIPSTer 2020

Set type: human proteins that interact, or are predicted to interact, with a virus or viral protein
Resource: http://phipster.org/

Genes (44):
APP ARHGEF4 ARRB2 ATP1B1 B2M BAG3 BRCA1 CD8A CSNK2A1 DUT EGFR ELAVL1 EP300 ERVK-9 FN1 GRB2 HSP90AB1 ITGA4 ITGB1 KIR3DS1 LILRB1 LILRB2 NPM1 PFAS PSMD4
RAD23B SFN SIRT1 SQSTM1 SRC STAT1 STAT3 SUMO1 SUMO2 TP53 TUBB VCAM1 VCP YWHAB YWHAE YWHAG YWHAH YWHAQ YWHAZ
